# prechordal plate

Organism: Danio rerio
Source: ZFIN single-gene phenotypes, by affected structure or process
Aspect: zebrafish anatomy

Axial hypoblast located anterior to the chorda mesoderm; the polster is its most anterior region.

Genes whose perturbation gives this phenotype (32):
- antxr2a (ANTXR cell adhesion molecule 2a): (elongated) WT + MO3-antxr2a ZDB-PUB-121206-29; (elongated) WT + MO4-antxr2a ZDB-PUB-121206-29
- arpin (actin related protein 2/3 complex inhibitor): (cell migration involved in gastrulation process quality) ml1Tg + MO1-arpin ZDB-PUB-170525-5
- axin1 (axin 1): (antero-lateral region decreased size) axin1<tm13/tm13> ZDB-PUB-970210-16
- cfl1 (cofilin 1): (cell projection decreased amount) AB/TU + MO2-cfl1 ZDB-PUB-110110-17
- ctnnb2 (catenin, beta 2): (absent) ctnnb2<p1/p1> ZDB-PUB-170306-1
- def6a (DEF6 guanine nucleotide exchange factor a): (morphology) WT + MO1-def6a ZDB-PUB-131122-18
- desi2 (desumoylating isopeptidase 2): (mislocalised) TU + MO1-desi2 ZDB-PUB-080616-12
- dharma (dharma): (hypoplastic) dharma<m168/m168> (AB) ZDB-PUB-970210-6; (absent) dharma<m168/m168> (AB) ZDB-PUB-000309-27
- diaph2 (diaphanous related formin 2): (cell projection decreased amount) WT + MO2-diaph2 ZDB-PUB-081028-11
- dns: (apoptotic) dns<te350/te350> ZDB-PUB-970210-12; (anterior region apoptotic) dns<te350/te350> ZDB-PUB-970210-19
- foxa3 (forkhead box A3): (poorly differentiated) WT + MO1-foxa3 + MO2-foxa3 ZDB-PUB-101222-49
- foxh1 (forkhead box H1): (morphology) foxh1<ty68b/ty68b> ZDB-PUB-970210-11
- gdf3 (growth differentiation factor 3): (decreased distribution) gdf3<zy52/zy52> (AB) ZDB-PUB-171117-6; (absent) gdf3<zy52/zy52> (AB) ZDB-PUB-171117-6; (decreased distribution) gdf3<zy51/zy51> (AB) ZDB-PUB-171117-6; 3 more
- gpc4 (glypican 4): (elongated) WT + MO1-gpc4 ZDB-PUB-121206-29
- greb1 (growth regulating estrogen receptor binding 1): (position) greb1<zf1050/zf1050> ZDB-PUB-170614-5; (decreased length) greb1<zf1050/zf1050> ZDB-PUB-170614-5
- mapkap1 (MAPK associated protein 1): (decreased speed) ml1Tg + MO1-mapkap1 ZDB-PUB-150225-2; (decreased speed) ml1Tg + MO2-mapkap1 ZDB-PUB-150225-2
- mcamb (melanoma cell adhesion molecule b): (spatial pattern) TU + MO3-mcamb ZDB-PUB-140210-36
- ndr1 (nodal-related 1): (decreased size) ndr1<cz35/cz35> ZDB-PUB-970602-19; (quality) ndr1<cz35/cz35> ZDB-PUB-060503-2
- ndr2 (nodal-related 2): (hypoplastic) ndr2<tf219/tf219> ZDB-PUB-970210-11; (hypoplastic) ndr2<m122/m122> (AB) ZDB-PUB-970210-6; (hypoplastic) ndr2<te262c/te262c> ZDB-PUB-970210-11; 2 more
- prickle1a (prickle homolog 1a): (mislocalised posteriorly) WT + MO1-prickle1a ZDB-PUB-030728-18
- ptk2ab (protein tyrosine kinase 2ab): (cell migration decreased linear velocity) WT + MO6-ptk2ab ZDB-PUB-200226-12; (cell migration disrupted) WT + MO6-ptk2ab ZDB-PUB-200226-12; (cell migration process quality) WT + MO6-ptk2ab ZDB-PUB-200226-12
- rap1b (RAP1B, member of RAS oncogene family): (structure) WT + MO1-rap1b ZDB-PUB-070310-7; (structure) WT + MO2-rap1b ZDB-PUB-070310-7
- s1pr1 (sphingosine-1-phosphate receptor 1): (decreased length) WT + MO1-s1pr1 ZDB-PUB-080826-15
- s1pr2 (sphingosine-1-phosphate receptor 2): (increased width) WT + MO1-s1pr2 ZDB-PUB-080826-15; (increased length) WT + MO1-s1pr2 ZDB-PUB-080826-15; (flat) WT + MO1-s1pr2 ZDB-PUB-080826-15
- setdb2 (SET domain bifurcated histone lysine methyltransferase 2): (mislocalised posteriorly) WT + MO1-setdb2 ZDB-PUB-140604-3
- snai1a (snail family zinc finger 1a): (mislocalised posteriorly) WT + MO2-snai1a + MO3-snai1a ZDB-PUB-071108-6
- snai1b (snail family zinc finger 1b): (shape) WT + MO1-snai1b ZDB-PUB-071108-6; (increased size) WT + MO1-snai1b ZDB-PUB-071108-6; (elongated) WT + MO1-snai1b ZDB-PUB-071108-6
- swap70b (switching B cell complex subunit SWAP70b): (morphology) WT + MO4-swap70b ZDB-PUB-131122-18
- tax1bp3 (Tax1 (human T-cell leukemia virus type I) binding protein 3): (malformed) WT + MO1-tax1bp3 ZDB-PUB-070409-6
- tdgf1 (teratocarcinoma-derived growth factor 1): (absent) tdgf1<ko202/ko202> (AB) ZDB-PUB-180801-9; (aplastic/hypoplastic) tdgf1<m134/m134> (AB) ZDB-PUB-970228-15; (aplastic) tdgf1<tz257/tz257> ZDB-PUB-970210-12; 3 more
- vsx1 (visual system homeobox 1 homolog, chx10-like): (mesodermal cell migration process quality) WT + MO2-vsx1 ZDB-PUB-140826-7
- wnt11f2 (wnt 11, family member 2): (mislocalised posteriorly) wnt11f2<tx226/tx226> ZDB-PUB-030728-18; (decreased length) WT + MO1-wnt11f2 ZDB-PUB-050718-9; (position) wnt11f2<tz216/tz216> (AB) ZDB-PUB-070813-31; 5 more

Further genes annotated to more specific terms (9):
amotl2a, cdh1, klf17, mib1, rcor1, spint2, tbx16, tdp2b, wnt9b

Identifier: ZFA:0000060
Parent terms: is a anatomical entity; is a portion of tissue; part of axial mesoderm
Child terms with annotated genes: polster (16)
